# GO0008361 regulation of cell size

Organism: Mus musculus
Source: miEAA, miRWalk GO mature

microRNAs (16):
- mmu-let-7b-5p
- mmu-miR-103-3p
- mmu-miR-124-3p
- mmu-miR-134-5p
- mmu-miR-15a-5p
- mmu-miR-17-5p
- mmu-miR-181a-5p
- mmu-miR-190a-5p
- mmu-miR-19b-3p
- mmu-miR-301b-3p
- mmu-miR-324-3p
- mmu-miR-340-5p
- mmu-miR-541-5p
- mmu-miR-758-3p
- mmu-miR-7b-5p
- mmu-miR-9-5p
